Bacillus subtilis subsp. subtilis str. 168: curated Gene Ontology annotations (part 6 of 6)
Source: UniProt-GOA
Evidence codes: EXP inferred from experiment; IDA direct assay; IEP expression pattern; IGC genomic context; IGI genetic interaction; IMP mutant phenotype; IPI physical interaction; ISA sequence alignment; ISS sequence or structural similarity; NAS non-traceable author statement; TAS traceable author statement

thiaminase activity (molecular function, GO:0050334)
- tenA (Aminopyrimidine aminohydrolase): enables, EXP PMID:17618314

thiamine diphosphokinase activity (molecular function, GO:0004788)
- thiN (Thiamine pyrophosphokinase): enables, EXP PMID:15150256

thioredoxin-dependent peroxiredoxin activity (molecular function, GO:0140824)
- ygaF (Peroxiredoxin Bcp): enables, ISS

thymidine phosphorylase activity (molecular function, GO:0009032)
- pdp: enables, EXP PMID:8550462

thymidylate synthase activity (molecular function, GO:0004799)
- thyA1 (Thymidylate synthase 1): enables, IDA PMID:9778348

toxin sequestering activity (molecular function, GO:0097351)
- spoIISB: enables, EXP PMID:21147767; enables, IMP PMID:21147767; enables, IPI with UniProtKB:O34853 PMID:21147767

transaminase activity (molecular function, GO:0008483)
- ntdA: enables, IDA PMID:23586652
- bacF: enables, IDA PMID:22765234; enables, IDA PMID:20052993

transcription antitermination factor activity, RNA binding (molecular function, GO:0001072)
- glpP: enables, IDA PMID:1809833; enables, IDA PMID:9595668; enables, IDA PMID:9493382

transcription cis-regulatory region binding (molecular function, GO:0000976)
- csoR: enables, IPI with RefSeq:NC_000964.3 PMID:18048925
- yvaP: enables, IPI with RefSeq:NC_000964.3 PMID:20639328; enables, IMP PMID:20639328
- yodB: enables, IPI with RefSeq:NC_000964.3 PMID:17158660; enables, IPI with RefSeq:NC_000964.3 PMID:20639328; enables, IMP PMID:17158660
- zur: enables, IPI with RefSeq:NC_000964.3 PMID:12426338; enables, IPI with RefSeq:NC_000964.3 PMID:9811636; enables, IMP PMID:18344368
- ccpA: enables, IPI with RefSeq:NC_000964.3 PMID:12100558; enables, IPI with RefSeq:NC_000964.3 PMID:15916606; enables, IPI with RefSeq:NC_000964.3 PMID:23123903
- codY: enables, IPI with RefSeq:NC_000964.3 PMID:15228537; enables, IPI with RefSeq:NC_000964.3 PMID:18083814; enables, IPI with RefSeq:NC_000964.3 PMID:21699902
- fur: enables, IPI with RefSeq:NC_000964.3 PMID:12354229; enables, IPI with RefSeq:NC_000964.3 PMID:14563870
- perR: enables, IPI with RefSeq:NC_000964.3 PMID:11532148; enables, IPI with RefSeq:NC_000964.3 PMID:12029044; enables, IPI with RefSeq:NC_000964.3 PMID:12180919

transcription elongation factor activity (molecular function, GO:0003711)
- helD: enables, IDA PMID:24520113; enables, IDA PMID:33339827

transcription regulator inhibitor activity (molecular function, GO:0140416)
- glnA: enables, IDA PMID:11719184

transferase activity, transferring alkyl or aryl (other than methyl) groups (molecular function, GO:0016765)
- hepT: enables, IDA PMID:6768722
- hepS: enables, IDA PMID:6768722

translation elongation factor binding (molecular function, GO:0061770)
- brxC: enables, IPI with UniProtKB:P33166 PMID:33722570

triacylglycerol lipase activity (molecular function, GO:0004806)
- estB: enables, EXP PMID:11029590
- estA: enables, IDA PMID:8396026; enables, EXP PMID:11029590

type II site-specific deoxyribonuclease activity (molecular function, GO:0009036)
- ydiS (Type II restriction enzyme BsuMI component YdiS): enables, EXP PMID:2830465
- ydjA (Type II restriction enzyme BsuMI component YdjA): enables, EXP PMID:2830465
- ydiR (Type II restriction enzyme BsuMI component YdiR): enables, EXP PMID:2830465

uridine phosphorylase activity (molecular function, GO:0004850)
- pdp: enables, EXP PMID:8550462

urocanate hydratase activity (molecular function, GO:0016153)
- hutU (Urocanate hydratase): enables, EXP PMID:4990470

uroporphyrin-III C-methyltransferase activity (molecular function, GO:0004851)
- sumT (Uroporphyrinogen-III C-methyltransferase): enables, ISS

vanillin dehydrogenase (NAD+) activity (molecular function, GO:0050608)
- yfmT: enables, EXP PMID:26658822

zinc ion binding (molecular function, GO:0008270)
- ypwA: enables, IDA PMID:19544567
- pucF: enables, ISS
- araD: enables, ISS
- yojM: enables, IMP PMID:15897454
